Asphyxia neonatorum
Homo sapiens, Enrichr library Rare Diseases AutoRIF Gene Lists

Set type: genes associated with a disease
Resource: https://amp.pharm.mssm.edu/geneshot/

Genes (247):
ABO, ABR, ADAMTS13, ADCYAP1, ADIPOQ, ADM, ADNP, ADORA1, AFP, AGA, AHSG, AIDA, AKT1, ALB, ANGPTL4, AQP4, ARC, ARNT, ASL, ASPH, ATG7, ATM, AVP, BAD, BAX,
BCR, BDNF, BECN1, BGN, BIRC5, BOK, BOLL, C2, C3, C5, C9, CA1, CA2, CA3, CA4, CAD, CALB1, CAPS, CARS1, CASP1, CASP3, CAST, CCL2, CCL3, CCL4,
CCL5, CCS, CD14, CD34, CD4, CD68, CD86, CHAT, CIC, CIT, CNST, COIL, CPD, CRP, CSK, CTSD, CXCL10, DAO, DDIT3, DPT, DRD2, DRD3, DST, EBP, ECD,
EDN1, EGF, ENO1, EPCAM, EPO, ERAS, ERCC2, ERG, F2, F3, FAAH, FABP1, FAU, FES, FGF2, FOS, FOSB, FOXP1, GAL, GAN, GFAP, GHRH, GLRX2, GLS, GLUD1,
GPI, GPT, GPX1, GSTA1, GSTM1, GSTP1, GSTT1, HAVCR1, HBA1, HBB, HBD, HEYL, HIF1A, HMGB1, HMOX1, HP, HSPA5, HTRA2, ICAM1, IDE, IGFBP1, IGFBP3, IGHD, IL10, IL16,
IL18, IL1B, IL6, INS, ITCH, KDR, KISS1, KISS1R, KIT, KL, KY, LAMP1, LAT, LCAT, LCN2, LGALS3, LPO, MAF, MAG, MAL, MAP1LC3B, MAP2, MARCO, MBP, MCC,
MECP2, MIA, MIP, MLC1, MLN, MMP2, MMP9, MOK, MPI, MPO, MSC, MSN, MSRB3, MTDH, MTHFR, MTR, MUSK, MVP, MYC, NACA, NAGA, NARS1, NBAS, NES, NFKBIA,
NGF, NMS, NNT, NOTCH1, NOTO, NPS, NTN1, NUCLEOLIN, OLAH, OSCAR, OTC, PAH, PALM, PARP1, PDC, PEA15, PGD, PGF, PIP, POLE, POLI, POLL, POMC, PON1, PRKN,
PRL, PSD, PTH, PTS, RAN, RARA, RELA, REN, RHO, S100A1, S100B, SARAF, SCD, SFN, SLC12A2, SLC18A3, SLC1A1, SLC27A4, SLC2A4, SMAD6, SOD1, SOD2, SOX4, SP1, SQSTM1,
SRI, STAM, STAT3, STH, STRADA, SYNGAP1, SYP, TANK, TAT, TERT, TF, TG, TLE5, TNF, TPO, TRH, TTN, TTR, TUBB3, TXN, VEGFA, XRCC1
